# THYMOLPHTHALEIN

Organism: Homo sapiens
Source: DSigDB
Evidence: ChEMBL activity

Targets (5):
- CYP2C9 (cytochrome P450 family 2 subfamily C member 9): Potency 316.2 nM; AC50 316.23 nM
- ATAD5 (ATPase family AAA domain containing 5): Potency 16353.5 nM
- NPSR1 (neuropeptide S receptor 1): Potency 10000.0 nM
- CYP3A4 (cytochrome P450 family 3 subfamily A member 4): AC50 1584.89 nM; Potency 1584.9 nM
- CYP2C19 (cytochrome P450 family 2 subfamily C member 19): AC50 3162.28 nM; Potency 3162.3 nM
